Organism: Homo sapiens
Source: Harmonizome dataset GeneRIF Biological Term Annotations
Set type: biological term
Association: gene-biological term associations from literature-supported statements describing functions of genes
Measurement: association by literature curation

Genes (3):
FCGR2A, HLA-DQA1, IL13

Gene set: onchocerciasis
A filariasis that involves parasitic infection caused by the nematode Onchocerca volvulus, which is transmitted to humans through the bite of a blackfly of the genus Simulium. The worms spread throughout the body and, when they die, cause intense itching and a strong immune system response that can destroy nearby tissue. The symptoms include pruritus, dermatitis, blindness, onchocercomata (subcutaneous nodules), and lymphadenopathy. (Human Disease Ontology, DOID_11678)
